Organism: Macaca mulatta
Source: Gene Ontology annotations
Aspect: biological process
Evidence codes: IEA electronic annotation

Genes annotated directly (1):
- CAV3 (caveolin 3): involved in, IEA

GO term: negative regulation of sarcomere organization
Any process that decreases the rate, frequency or extent of myofibril assembly by organization of muscle actomyosin into sarcomeres. The sarcomere is the repeating unit of a myofibril in a muscle cell, composed of an array of overlapping thick and thin filaments between two adjacent Z discs.
Identifier: GO:0060299
Synonyms: negative regulation of sarcomere organisation
Parent terms: is a negative regulation of cell development; is a negative regulation of cytoskeleton organization; is a regulation of sarcomere organization; is a negative regulation of organelle assembly; is a negative regulation of supramolecular fiber organization
Regulates: negatively regulates sarcomere organization
